Gene set: Severe Acute Respiratory Syndrome
Species: Homo sapiens
Database: Harmonizome dataset CTD Gene-Disease Associations
Description: A coronavirus infectious disease and is_a respiratory system infectious disease that results_in infection located_in respiratory tract, has_agent SARS coronavirus (SARS-CoV), which is transmitted_by droplet spread of respiratory secretions, transmitted_by ingestion of contaminated food, or transmitted_by fomites. The infection has_symptom fever, has_symptom headache, has_symptom body aches, has_symptom dry cough, and has_symptom hypoxia.. Severe acute respiratory syndrome is a respiratory tract infection described as a severe respiratory illness that is transmitted especially by contact with infectious material (as respiratory droplets or body fluids), is caused by a single-stranded RNA virus of the genus Coronavirus (SARS-CoV), is characterized by fever, headache, body aches, a dry cough, and hypoxia and usually by pneumonia.|A respiratory system infectious disease and is_a coronavirus infectious disease that results_in infection located_in respiratory tract, has_agent SARS coronavirus (SARS-CoV), which is transmitted_by droplet spread of respiratory secretions, transmitted_by ingestion of contaminated food, or transmitted_by fomites. The infection has_symptom fever, has_symptom headache, has_symptom body aches, has_symptom dry cough, and has_symptom hypoxia.|A viral disorder characterized by high FEVER, dry COUGH, shortness of breath (DYSPNEA) or breathing difficulties, and atypical PNEUMONIA. A virus in the genus CORONAVIRUS is the suspected agent.|A respiratory system infectious disease that is a severe respiratory illness characterized by fever, headache, body aches, a dry cough, and hypoxia and pneumonia caused by a single-stranded RNA virus of the genus SARS coronavirus (SARS-CoV). (Experimental Factor Ontology, EFO_0000694)
Link: http://ctdbase.org/detail.go?type=disease&acc=MESH:D045169
Set type: disease
Association: gene-disease associations by manual literature curation
Measurement: association by literature curation

Genes (1):
ACE
